# combined oxidative phosphorylation deficiency 26

Organism: Rattus norvegicus
Source: Rat Genome Database disease ontology annotations
Evidence codes: ISO sequence orthology

A combined oxidative phosphorylation deficiency that has material basis in homozygous or compound heterozygous mutation in the TRMT5 gene on chromosome 14q23.1.

Genes annotated directly (1):
- Trmt5 (tRNA methyltransferase 5): ISO from OMIM; ISO from ClinVar PMID:25741868

Identifier: DOID:0111490
Synonyms: COMBINED OXIDATIVE PHOSPHORYLATION DEFECT TYPE 26; COXPD26; peripheral neuropathy with variable spasticity, exercise intolerance, and developmental delay; PNSED; TRMT5-RELATED CONDITION
Parent terms: is a autosomal recessive disease; is a combined oxidative phosphorylation deficiency
